UMUC10
Homo sapiens, Harmonizome dataset DepMap CRISPR Gene Dependency

Bladder Urothelial Carcinoma cell line (Cancer Dependency Map)

Link: https://depmap.org/portal/cell_line/ACH-001412
Set type: cell line
Association: gene-cell line associations by sensitivity of cell line to gene knockdown
Measurement: relative cell proliferation

Genes (191):
APOA2, ITLN2, KRTAP27-1, KCNJ10, SPPL3, PGLYRP3, KRTAP20-1, ECM1, KRTAP19-4, ITPA, PALMD, KRTAP19-1, KRTAP19-6, SLC9B2, COL7A1, THNSL2, GPX5, SANBR, KRTAP19-8, ARFGEF2, KRTAP13-3, VCAM1, SOX4, NR1I3, NME8,
EVI5, SLAMF7, LY9, POM121L12, ADAMTSL4, LCE6A, OR4L1, DENND4C, CLDN17, PRR9, RAC2, DEDD, TSTD1, MON2, LYSMD1, MCOLN2, GARRE1, FNDC8, WIPF3, BRDT, UGCG, TEAD3, PSMD9, HOXD1, CLDN8,
PSPH, LEO1, APOL1, HORMAD2, VANGL2, GATAD2B, CCL27, ANKRD18A, TIPE2, SLC35A3, NKTR, GABPB2, COMMD9, EMID1, ZNF317, ZNF687, ALKBH8, TM9SF3, HMGN3, KRTAP13-2, KPRP, CD48, IFNA2, PLA2G12A, ANKS6,
ZNF561, MRTFA, DNAI3, CTSK, KLHL18, XAGE2, PPOX, RP1, PSG4, LYPD3, CRK, KRTAP26-1, S100A9, FCHO2, ABCA4, RCAN1, SULT1C4, XCL1, KASH5, USP21, ZNF559, ASCC2, KRTAP13-1, LRRTM2, FITM1,
CYB5R5, C2orf42, OAZ3, ERICH6B, OR4C11, RAP1A, ESCO1, EXOG, ZDHHC4, CASP7, SURF4, AGO1, KRTAP24-1, ALDH16A1, EML6, KRTAP19-3, WNT8A, RIMS1, UQCC5, C2CD4D, MTRF1, CCL13, GLYAT, MMP28, C2orf15,
GOLGA8M, PDK1, S100A1, KRTAP15-1, POLR1D, RSRC2, OR8K1, CBY1, TAS2R16, OR8J3, OR4S1, CHRM4, SERPINA10, ARL11, TDRKH, TMEM79, TMEM167B, SREBF1, TMEM14B, OR13C4, FGD1, ANXA7, RFX5, SLC17A5, SLC25A17,
ADGRA1, PGLYRP2, OR6C68, PRSS57, GORASP2, RB1CC1, CCL1, HSF2BP, KIAA1958, MIER1, SPATA46, SERPINC1, OR4K5, MORC4, TXNDC15, WDPCP, APOL2, KRT13, TRIT1, UBXN2B, HFE, KRTAP23-1, NOVA1, E2F3, TACR1,
OMG, ARG1, KCNN3, OR2AE1, DEFB112, CKM, TBC1D25, OR4P4, CFAP144, CERS2, LARP1, SORT1, NANOS3, PGBDF, TAP2, PRL
